Organism: Homo sapiens
Source: Harmonizome dataset CTD Gene-Disease Associations
Set type: disease
Association: gene-disease associations by manual literature curation
Measurement: association by literature curation

Genes (141):
TGM2 CXCL6 SDCBP ASPN AKR1C1 TFPI2 MSN DAPP1 HADHA SEC23A AKR1C2 CXCL2 TRPV4 GAPDH PLS3 ALDH1A2 RCN3 ESD SGCG COL2A1 ATP1A3 DPYSL2 NME2 ETFA PPARG
CLU IDH2 GLS MYH13 PPP2R1A GSTK1 GDF5 TXNRD1 DDX3X NDUFV1 PDCD6IP VDAC2 CALCA VIM IDH3A IMMT MVP P3H3 TRAP1 HIBCH ATP6V1B2 NDUFS8 EEF2 LTBP3 ISOC2
SLC2A1 ACO1 AK4 RAN COL1A2 COL6A2 ACAA2 CHI3L1 COMP SOD2 FRZB MATN3 CLIC1 CLIC4 SMAD3 OS4 OS6 SCRN1 POU3F3 YWHAQ CTSD SDHA OPA1 PSMB1 PDHA1
ENO1 EZR TRIM2 EDIL3 FTL ACTB PLOD2 PLCD1 UGT1A10 UGT1A3 UGT1A8 PTGS2 SELL UGT2B7 PTGS1 SLC22A6 SLC22A11 SLC22A9 ALB IL1B TNF SLC22A7 UGT1A7 HPGD UGT1A1
CYP2C9 IL6 MPO CHUK DDIT3 GCLC CCND1 IL1A MMP3 NFKB1 PPARD BIRC5 MYC BID CDKN1B CCL3 ICAM1 PTGES UGT1A9 VEGFA HSF1 MMP1 BAK1 MMP9 NOS2
GSK3B CTNNB1 NFKBIA IL10 LTA PDGFA JUND CYP1A2 CDKN1A NGFR FOS GCLM MAPK14 NGF SLCO2A1 CFLAR

Gene set: Osteoarthritis
A progressive, degenerative joint disease, the most common form of arthritis, especially in older persons. The disease is thought to result not from the aging process but from biochemical changes and biomechanical stresses affecting articular cartilage. In the foreign literature it is often called osteoarthrosis deformans. (Experimental Factor Ontology, EFO_0002506)
Link: http://ctdbase.org/detail.go?type=disease&acc=MESH:D010003
